R5stL
Caenorhabditis elegans, WormBase anatomy annotations

Post-embryonic cell of pedigree V6L.ppppaapp, male sensory rays, structural cell.

Identifier: WBbt:0004020
Synonyms: V6L.ppppaapp
Parent terms: is a post-embryonic cell; is a ray structural cell; part of ray 5 left

Genes expressed here (10):
- ceh-13 (Homeobox protein ceh-13): WBPaper00005911
- chn-1 (E3 ubiquitin-protein ligase CHIP): uncertain, WBPaper00006537
- eff-1 (Protein kinase domain-containing protein): uncertain, WBPaper00005122
- hsp-43 (SHSP domain-containing protein): uncertain, WBPaper00004387
- mab-7 (Protein male abnormal 7): WBPaper00031131
- plx-2 (Plexin-2): WBPaper00006490
- ram-5 (ZP domain-containing protein): WBPaper00004197
- rcan-1 (Calcipressin-like protein): uncertain, WBPaper00005829
- sin-3 (Paired amphipathic helix protein sin-3): WBPaper00029394
- unc-130 (Forkhead box protein unc-130): WBPaper00004380

Genes expressed here: uncertain, WBPaper00013489 (13):
- cwp-1 (uncharacterized protein)
- tbb-4 (Tubulin beta-4 chain)
- cwp-3 (Coexpressed With Polycystins)
- aptf-4 (Transcription factor aptf-4)
- egl-46 (Transcription factor egl-46)
- twk-9 (Potassium channel domain-containing protein;TWiK family of potassium channels protein 9)
- cwp-2 (uncharacterized protein)
- ceh-48 (One cut domain family member)
- cwp-4 (Coexpressed With Polycystins)
- hlh-10 (Helix-loop-helix protein 10)
- ces-2 (Transcription factor ces-2)
- AH6.3 (uncharacterized protein)
- srw-140 (G-protein coupled receptors family 1 profile domain-containing protein)
